microRNA set: NONMMUG000840
Species: Mus musculus
Database: miEAA, NPInter mature

microRNAs (4):
mmu-miR-382-5p, mmu-miR-20a-5p, mmu-miR-6539, mmu-miR-128-3p
